microRNA set: MAP3K14-AS1
Species: Homo sapiens
Database: miEAA, NPInter mature

microRNAs (14):
- hsa-miR-214-5p
- hsa-miR-146a-3p
- hsa-miR-30e-3p
- hsa-miR-146b-5p
- hsa-miR-142-3p
- hsa-miR-5590-3p
- hsa-miR-186-3p
- hsa-miR-30d-3p
- hsa-miR-7153-5p
- hsa-miR-145-3p
- hsa-miR-613
- hsa-miR-3529-5p
- hsa-miR-30b-3p
- hsa-miR-296-3p
